Organism: Rattus norvegicus
Source: Gene Ontology annotations
Aspect: cellular component
Evidence codes: IEA electronic annotation; ISO sequence orthology

Genes annotated directly (1):
- Otog (otogelin): located in, IEA

Genes annotated directly: located in, IEA; ISO (6):
Ccn6, Creld1, Creld2, Pxdn, Slit1, Tspear

Genes annotated directly: located in, ISO (6):
- Ccn1 (cellular communication network factor 1)
- Ccn2 (cellular communication network factor 2)
- Ccn3 (cellular communication network factor 3)
- Ccn4 (cellular communication network factor 4)
- Ccn5 (cellular communication network factor 5)
- Dmp1 (dentin matrix acidic phosphoprotein 1)

Further genes annotated to more specific terms (40):
- Efemp2 (EGF-like fibulin extracellular matrix protein 2)
- Adamtsl4 (ADAMTS-like 4)
- Mmrn1 (multimerin 1)
- Fbn1 (fibrillin 1)
- Thbs1 (thrombospondin 1)
- Emilin2 (elastin microfibril interfacer 2)
- Thbs2 (thrombospondin 2)
- Ttc27 (tetratricopeptide repeat domain 27)
- Eln (elastin)
- Matn3 (matrilin 3)
- Thsd4 (thrombospondin type 1 domain containing 4)
- Matn2 (matrilin 2)
- Loxl3 (lysyl oxidase-like 3)
- Matn1 (matrilin 1)
- Tnn (tenascin N)
- Thbs3 (thrombospondin 3)
- Lama1 (laminin subunit alpha 1)
- Thbs4 (thrombospondin 4)
- Tnr (tenascin R)
- Ltbp3 (latent transforming growth factor beta binding protein 3)
- Mfap1a (microfibrillar-associated protein 1A)
- Fbln1 (fibulin 1)
- Tgfbi (transforming growth factor, beta induced)
- Mfap2 (microfibril associated protein 2)
- Hspg2 (heparan sulfate proteoglycan 2)
- Col6a1 (collagen type VI alpha 1 chain)
- Fbn2 (fibrillin 2)
- Fbln5 (fibulin 5)
- Col16a1 (collagen type XVI alpha 1 chain)
- Col18a1 (collagen type XVIII alpha 1 chain)
- Fbln2 (fibulin 2)
- Mfap5 (microfibril associated protein 5)
- Loxl4 (lysyl oxidase-like 4)
- Mfap4 (microfibril associated protein 4)
- Emilin3 (elastin microfibril interfacer 3)
- Tnc (tenascin C)
- Emilin1 (elastin microfibril interfacer 1)
- Matn4 (matrilin 4)
- Ltbp4 (latent transforming growth factor beta binding protein 4)
- Ltbp1 (latent transforming growth factor beta binding protein 1)

GO term: non-collagenous component of interstitial matrix
The non-collagenous component of interstitial extracellular matrices, including glycoprotein like fibronectin and elastin.
Identifier: GO:0140149
Parent terms: is a external encapsulating structure; part of solid phase of interstitial matrix
Child terms with annotated genes: elastic fiber (29); tenascin complex (3); matrilin complex (4); thrombospondin complex (4)
